# CD55

Organism: Homo sapiens
Source: miEAA, NPInter mature

microRNAs (84):
hsa-miR-31-5p, hsa-miR-132-3p, hsa-miR-28-3p, hsa-miR-136-3p, hsa-miR-5688, hsa-miR-802, hsa-miR-548a-5p, hsa-miR-422a, hsa-miR-378f, hsa-miR-502-3p, hsa-miR-378b, hsa-miR-362-5p, hsa-miR-376b-3p, hsa-miR-3201, hsa-miR-338-3p, hsa-miR-548k, hsa-miR-493-3p, hsa-miR-205-5p, hsa-miR-543, hsa-miR-548j-5p, hsa-miR-323a-3p, hsa-miR-382-5p, hsa-miR-1303, hsa-miR-340-5p, hsa-miR-455-3p,
hsa-miR-204-3p, hsa-miR-3681-3p, hsa-miR-374b-3p, hsa-miR-559, hsa-miR-301b-3p, hsa-miR-361-3p, hsa-miR-378h, hsa-miR-27b-3p, hsa-miR-378d, hsa-miR-495-3p, hsa-miR-7-2-3p, hsa-miR-10b-3p, hsa-miR-3160-3p, hsa-miR-548w, hsa-miR-500b-5p, hsa-miR-548h-5p, hsa-miR-378c, hsa-miR-562, hsa-miR-302a-3p, hsa-miR-944, hsa-miR-548i, hsa-miR-410-3p, hsa-miR-494-3p, hsa-miR-130b-3p, hsa-miR-2117,
hsa-miR-370-3p, hsa-miR-19b-1-5p, hsa-miR-3666, hsa-miR-489-3p, hsa-miR-548l, hsa-miR-130a-3p, hsa-miR-548c-3p, hsa-miR-378e, hsa-miR-144-3p, hsa-miR-499a-3p, hsa-miR-301a-3p, hsa-miR-378i, hsa-miR-190a-5p, hsa-miR-186-3p, hsa-miR-369-3p, hsa-miR-379-3p, hsa-miR-224-5p, hsa-miR-374a-3p, hsa-miR-208a-3p, hsa-miR-4297, hsa-miR-613, hsa-miR-548b-3p, hsa-miR-22-3p, hsa-miR-3182, hsa-miR-548d-3p,
hsa-miR-545-3p, hsa-miR-106b-3p, hsa-miR-212-5p, hsa-miR-378a-5p, hsa-miR-539-5p, hsa-miR-520f-3p, hsa-miR-216a-3p, hsa-miR-590-3p, hsa-miR-208b-3p
